Organism: Homo sapiens
Source: miEAA, GO Annotations indirect mature

microRNAs (76):
- hsa-miR-6790-3p
- hsa-miR-548e-3p
- hsa-miR-6873-5p
- hsa-miR-548f-3p
- hsa-miR-548az-3p
- hsa-miR-302b-3p
- hsa-miR-15a-5p
- hsa-miR-520b-3p
- hsa-miR-373-3p
- hsa-miR-520a-3p
- hsa-miR-433-3p
- hsa-miR-150-5p
- hsa-miR-20a-5p
- hsa-miR-644a
- hsa-miR-192-5p
- hsa-miR-365a-5p
- hsa-miR-122-5p
- hsa-miR-520d-3p
- hsa-miR-93-5p
- hsa-miR-222-5p
- hsa-miR-3649
- hsa-miR-186-3p
- hsa-miR-20b-5p
- hsa-miR-15b-5p
- hsa-miR-30e-3p
- hsa-miR-323a-5p
- hsa-miR-195-5p
- hsa-miR-6787-3p
- hsa-miR-335-3p
- hsa-let-7b-5p
- hsa-miR-519d-3p
- hsa-miR-16-5p
- hsa-miR-520e-3p
- hsa-miR-302e
- hsa-miR-372-3p
- hsa-miR-582-3p
- hsa-miR-302a-3p
- hsa-miR-7107-5p
- hsa-miR-6800-3p
- hsa-miR-3135b
- hsa-miR-548a-3p
- hsa-miR-4456
- hsa-miR-4454
- hsa-miR-6081
- hsa-miR-520c-3p
- hsa-miR-17-5p
- hsa-miR-378a-5p
- hsa-miR-615-3p
- hsa-miR-302c-3p
- hsa-miR-106a-5p
- hsa-miR-106b-5p
- hsa-miR-30a-3p
- hsa-miR-548ar-3p
- hsa-miR-6821-3p
- hsa-miR-891a-3p
- hsa-miR-484
- hsa-miR-302d-3p
- hsa-miR-6875-5p
- hsa-miR-583
- hsa-miR-6513-3p
- hsa-miR-1207-3p
- hsa-miR-335-5p
- hsa-miR-7-5p
- hsa-miR-30d-3p
- hsa-miR-526b-3p
- hsa-miR-6778-3p
- hsa-miR-1976
- hsa-miR-1234-3p
- hsa-miR-520h
- hsa-miR-4707-3p
- hsa-miR-520g-3p
- hsa-miR-5690
- hsa-miR-3688-5p
- hsa-miR-3126-5p
- hsa-miR-595
- hsa-miR-876-3p

microRNA set: nucleoside diphosphate phosphatase activity (GO:0017110)
